microRNA set: sperm head (GO:0061827)
Species: Homo sapiens
Database: miEAA, GO Annotations indirect mature

microRNAs (192):
hsa-miR-1233-5p, hsa-miR-122-5p, hsa-miR-6506-5p, hsa-miR-4772-3p, hsa-miR-6131, hsa-miR-640, hsa-miR-197-3p, hsa-miR-4524a-3p, hsa-miR-4684-5p, hsa-miR-3925-3p, hsa-miR-196b-5p, hsa-miR-1262, hsa-miR-4728-5p, hsa-miR-4797-5p, hsa-miR-5690, hsa-miR-4793-3p, hsa-miR-554, hsa-miR-1234-3p, hsa-miR-6845-3p, hsa-miR-645, hsa-miR-7106-5p, hsa-miR-505-5p, hsa-miR-1470, hsa-miR-4728-3p, hsa-miR-1281,
hsa-miR-4691-3p, hsa-miR-7977, hsa-miR-6890-3p, hsa-miR-6876-5p, hsa-miR-6727-3p, hsa-miR-3622b-5p, hsa-miR-24-3p, hsa-miR-3622a-3p, hsa-miR-3622b-3p, hsa-miR-3689b-3p, hsa-miR-8082, hsa-miR-6069, hsa-miR-4639-3p, hsa-miR-5089-5p, hsa-miR-4693-5p, hsa-miR-27a-3p, hsa-miR-6779-3p, hsa-miR-4252, hsa-miR-4745-5p, hsa-miR-1244, hsa-miR-7110-3p, hsa-miR-3134, hsa-miR-3663-5p, hsa-miR-5009-5p, hsa-miR-892a,
hsa-miR-1301-3p, hsa-miR-508-5p, hsa-miR-7847-3p, hsa-miR-3667-3p, hsa-miR-6790-3p, hsa-miR-186-3p, hsa-miR-6881-3p, hsa-miR-4290, hsa-miR-151a-5p, hsa-miR-324-5p, hsa-miR-873-5p, hsa-miR-6812-3p, hsa-miR-3689c, hsa-miR-4687-5p, hsa-miR-378a-5p, hsa-miR-4481, hsa-miR-1179, hsa-miR-615-3p, hsa-miR-6515-3p, hsa-miR-627-3p, hsa-miR-1251-5p, hsa-miR-150-5p, hsa-miR-6805-5p, hsa-miR-454-5p, hsa-miR-4476,
hsa-miR-6742-3p, hsa-miR-6794-3p, hsa-miR-4703-3p, hsa-miR-6791-3p, hsa-miR-1915-3p, hsa-miR-5001-3p, hsa-miR-6165, hsa-miR-23b-3p, hsa-miR-1260b, hsa-miR-3612, hsa-miR-942-5p, hsa-miR-324-3p, hsa-miR-149-3p, hsa-miR-433-3p, hsa-miR-483-3p, hsa-miR-668-5p, hsa-miR-3116, hsa-miR-517-5p, hsa-miR-3689a-3p, hsa-miR-6799-5p, hsa-miR-3934-5p, hsa-miR-665, hsa-miR-103a-2-5p, hsa-miR-6720-3p, hsa-miR-513a-5p,
hsa-miR-6734-3p, hsa-miR-6861-5p, hsa-miR-92b-3p, hsa-miR-3615, hsa-miR-6516-5p, hsa-miR-6764-5p, hsa-miR-6843-3p, hsa-miR-5193, hsa-miR-8058, hsa-miR-6780a-5p, hsa-miR-193b-5p, hsa-miR-4722-3p, hsa-miR-6778-5p, hsa-miR-653-5p, hsa-miR-30b-3p, hsa-miR-6829-3p, hsa-miR-6499-3p, hsa-miR-4443, hsa-miR-18a-3p, hsa-miR-1178-5p, hsa-miR-6869-5p, hsa-miR-4318, hsa-miR-4293, hsa-miR-6747-3p, hsa-miR-335-5p,
hsa-miR-1976, hsa-miR-6777-3p, hsa-miR-493-3p, hsa-miR-6850-3p, hsa-miR-6821-3p, hsa-miR-6779-5p, hsa-miR-4787-5p, hsa-miR-6871-3p, hsa-miR-676-5p, hsa-miR-4738-3p, hsa-miR-374c-3p, hsa-miR-935, hsa-miR-552-3p, hsa-miR-4701-3p, hsa-miR-1227-3p, hsa-miR-544a, hsa-miR-1273h-5p, hsa-miR-498-5p, hsa-miR-200a-5p, hsa-miR-4478, hsa-miR-3157-5p, hsa-miR-4695-5p, hsa-miR-6728-3p, hsa-miR-6807-5p, hsa-miR-455-3p,
hsa-miR-4727-5p, hsa-miR-619-5p, hsa-miR-6823-5p, hsa-miR-6738-3p, hsa-miR-7703, hsa-miR-622, hsa-miR-6836-3p, hsa-miR-1304-3p, hsa-miR-4284, hsa-miR-7114-5p, hsa-miR-764, hsa-miR-4726-3p, hsa-miR-4468, hsa-miR-650, hsa-miR-4279, hsa-miR-129-2-3p, hsa-miR-6776-5p, hsa-miR-6785-5p, hsa-miR-5007-5p, hsa-miR-6840-3p, hsa-miR-1225-3p, hsa-miR-6793-3p, hsa-miR-877-3p, hsa-miR-5571-5p, hsa-miR-125a-3p,
hsa-miR-4485-5p, hsa-miR-6883-5p, hsa-miR-4534, hsa-miR-585-5p, hsa-miR-5682, hsa-miR-661, hsa-miR-542-3p, hsa-miR-6736-5p, hsa-miR-151b, hsa-miR-3929, hsa-miR-27b-3p, hsa-miR-129-1-3p, hsa-miR-3145-5p, hsa-miR-6848-3p, hsa-miR-200b-5p, hsa-miR-7107-5p, hsa-miR-510-3p
